HCG4P5
Homo sapiens, miEAA, NPInter mature

microRNAs (2):
hsa-miR-204-3p, hsa-miR-211-3p
